# congenital sucrase-isomaltase deficiency

Organism: Danio rerio
Source: Alliance of Genome Resources disease annotations
Evidence codes: IEA electronic annotation

A carbohydrate metabolic disorder characterized by malabsorption of oligosaccharides and disaccharides that has material basis in homozygous or compound heterozygous mutation in SI on chromosome 3q26.1.

Associated genes (1):
- si (sucrase-isomaltase): implicated via orthology, IEA based on SI (Hsa)

Identifier: DOID:0111633
Synonyms: congenital sucrase-isomaltose malabsorption; congenital sucrose intolerance; congenital sucrose-isomaltase malabsorption; Congenital Sucrose-Isomaltose Malabsorption; CSID; disaccharide intolerance
Parent terms: is a autosomal recessive disease; is a physical disorder; is a carbohydrate metabolic disorder
